Organism: Xenopus tropicalis
Source: Gene Ontology annotations
Aspect: biological process
Evidence codes: IEA electronic annotation

Genes annotated directly: acts upstream of or within, IEA (5):
- dimt1
- mettl25b (methyltransferase like 25B)
- nat10 (N-acetyltransferase 10 (GCN5-related))
- tfb1m (transcription factor B1, mitochondrial)
- tfb2m (transcription factor B2, mitochondrial)

Further genes annotated to more specific terms (22):
zcchc4, ftsj3, mettl15, nsun3, emg1, nsun5, mrm2, fbl, mettl16, rpusd2, nsun6, rpusd1, dkc1, tsr3, nhp2, nop10, fdxacb1, nop2, bud23, mettl5, rpusd4, gar1

GO term: rRNA modification
The covalent alteration of one or more nucleotides within an rRNA molecule to produce an rRNA molecule with a sequence that differs from that coded genetically.
Identifier: GO:0000154
Parent terms: is a rRNA processing; is a RNA modification
Child terms with annotated genes: rRNA pseudouridine synthesis (8); rRNA methylation (17); rRNA acetylation (1)
